DECERNOTINIB
Homo sapiens, Probes & Drugs

Targets (4):
- JAK1 (Janus kinase 1): biochemical pActivity 7.7
- JAK2 (Janus kinase 2): biochemical pActivity 6.89
- JAK3 (Janus kinase 3): biochemical pActivity 8.0
- TYK2 (tyrosine kinase 2): biochemical pActivity 5.82
